# LINC00653

Organism: Homo sapiens
Source: Enrichr library lncHUB lncRNA Co-Expression
Set type: genes whose expression correlates most with the named gene across public RNA-seq samples
Resource: https://amp.pharm.mssm.edu/lnchub/

Genes (100):
- RBM6 (RNA binding motif protein 6)
- RNPC3 (RNA binding region (RNP1, RRM) containing 3)
- ZBED5 (zinc finger BED-type containing 5)
- INO80E (INO80 complex subunit E)
- LUC7L3 (LUC7 like 3 pre-mRNA splicing factor)
- TTC32 (tetratricopeptide repeat domain 32)
- ZNF337 (zinc finger protein 337)
- PPP1R3E (protein phosphatase 1 regulatory subunit 3E)
- CENATAC (centrosomal AT-AC splicing factor)
- PLA2G6 (phospholipase A2 group VI)
- EME2 (essential meiotic structure-specific endonuclease subunit 2)
- NPIPA5 (nuclear pore complex interacting protein family member A5)
- TRIM52 (tripartite motif containing 52)
- MSANTD2 (Myb/SANT DNA binding domain containing 2)
- ZFP2 (ZFP2 zinc finger protein)
- NPIPA1 (nuclear pore complex interacting protein family member A1)
- EZH1 (enhancer of zeste 1 polycomb repressive complex 2 subunit)
- DMTF1 (cyclin D binding myb like transcription factor 1)
- ZNF559-ZNF177 (ZNF559-ZNF177 readthrough)
- METTL3 (methyltransferase 3, N6-adenosine-methyltransferase complex catalytic subunit)
- DYNLT2 (dynein light chain Tctex-type 2)
- TIGD1 (tigger transposable element derived 1)
- ING4 (inhibitor of growth family member 4)
- PRR3 (proline rich 3)
- ZBTB26 (zinc finger and BTB domain containing 26)
- KAT2A (lysine acetyltransferase 2A)
- GIGYF1 (GRB10 interacting GYF protein 1)
- PNISR (PNN interacting serine and arginine rich protein)
- ZNF133 (zinc finger protein 133)
- SPG7 (SPG7 matrix AAA peptidase subunit, paraplegin)
- TAF1C (TATA-box binding protein associated factor, RNA polymerase I subunit C)
- ZNF334 (zinc finger protein 334)
- CLK4 (CDC like kinase 4)
- ZNF83 (zinc finger protein 83)
- CLK1 (CDC like kinase 1)
- CENPT (centromere protein T)
- KAT8 (lysine acetyltransferase 8)
- FAM193B (family with sequence similarity 193 member B)
- ZBED8 (zinc finger BED-type containing 8)
- ZRANB2 (zinc finger RANBP2-type containing 2)
- NPIPA3 (nuclear pore complex interacting protein family member A3)
- ZSCAN26 (zinc finger and SCAN domain containing 26)
- LY6G5B (lymphocyte antigen 6 family member G5B)
- ZBED11 (zinc finger BED-type containing 11)
- APBB3 (amyloid beta precursor protein binding family B member 3)
- EID2B (EP300 interacting inhibitor of differentiation 2B)
- PILRB (paired immunoglobin like type 2 receptor beta)
- CCNL2 (cyclin L2)
- MTERF2 (mitochondrial transcription termination factor 2)
- L3MBTL1 (L3MBTL histone methyl-lysine binding protein 1)
- ZMAT1 (zinc finger matrin-type 1)
- CDK5RAP3 (CDK5 regulatory subunit associated protein 3)
- ANKS3 (ankyrin repeat and sterile alpha motif domain containing 3)
- ZNF862 (zinc finger protein 862)
- GTF2IRD2 (GTF2I repeat domain containing 2)
- NPIPA2 (nuclear pore complex interacting protein family member A2)
- UNKL (unk like zinc finger)
- ARGLU1 (arginine and glutamate rich 1)
- ZNF404 (zinc finger protein 404)
- YJU2B (YJU2 splicing factor homolog B)
- CIRBP (cold inducible RNA binding protein)
- NPIPA8 (nuclear pore complex interacting protein family member A8)
- SDR39U1 (short chain dehydrogenase/reductase family 39U member 1)
- UPF3A (UPF3A regulator of nonsense mediated mRNA decay)
- SETD4 (SET domain containing 4)
- COA5 (cytochrome c oxidase assembly factor 5)
- PRKRIP1 (PRKR interacting protein 1)
- HNRNPDL (heterogeneous nuclear ribonucleoprotein D like)
- FAM156B (family with sequence similarity 156 member B)
- ZNF785 (zinc finger protein 785)
- FAM218A (family with sequence similarity 218 member A)
- PCED1A (PC-esterase domain containing 1A)
- TTC14 (tetratricopeptide repeat domain 14)
- NPIPA9 (nuclear pore complex interacting protein family member A9)
- TCEA2 (transcription elongation factor A2)
- ING5 (inhibitor of growth family member 5)
- NPIPA7 (nuclear pore complex interacting protein family member A7)
- NEIL1 (nei like DNA glycosylase 1)
- ZNF596 (zinc finger protein 596)
- SLC25A27 (solute carrier family 25 member 27)
- CNBD2 (cyclic nucleotide binding domain containing 2)
- TTLL3 (tubulin tyrosine ligase like 3)
- MATCAP1 (microtubule associated tyrosine carboxypeptidase 1)
- PJVK (pejvakin)
- FAM156A (family with sequence similarity 156 member A)
- SRSF5 (serine and arginine rich splicing factor 5)
- RSRP1 (arginine and serine rich protein 1)
- LUC7L (LUC7 like)
- CDKL3 (cyclin dependent kinase like 3)
- SFSWAP (splicing factor SWAP)
- MAN2C1 (mannosidase alpha class 2C member 1)
- ZNF177 (zinc finger protein 177)
- ZNF23 (zinc finger protein 23)
- C17orf113 (chromosome 17 open reading frame 113)
- SUGP2 (SURP and G-patch domain containing 2)
- SH2B1 (SH2B adaptor protein 1)
- BRD8 (bromodomain containing 8)
- PSME3IP1 (proteasome activator subunit 3 interacting protein 1)
- SNRNP70 (small nuclear ribonucleoprotein U1 subunit 70)
- SAFB2 (scaffold attachment factor B2)
